Organism: Homo sapiens
Source: DIANA-TarBase v9

Targets supported by HITS-CLIP (207):
ADAM10, ADNP, AFF1, AKIRIN1, AMOTL1, ANKRD12, AP2M1, APLP2, APP, ARF4, ARF6, ARHGAP12, ARID4B, ARIH1, ARPC5L, ASAP1, ASH1L, ASXL1, ATAD5, ATP11B, B4GALT4, BCL7A, BDNF, BTBD7, BTG1,
C6orf62, CACNA2D1, CALM2, CASD1, CCDC6, CCNA2, CD164, CD9, CELF1, CELSR2, CEP170, CHERP, CITED2, CNST, COQ10B, CTCF, DCUN1D4, DICER1, DKK1, E2F3, E2F6, EGFR, EIF4E, ENSG00000256646, ENSG00000258864,
ENSG00000273088, EP300, ERBIN, ETS2, ETV3, FAF1, FBXL16, FEM1C, FNDC3A, FOXO1, FOXP1, FSTL1, FUS, G3BP2, GARRE1, GASK1B, GBF1, GLCCI1, GNAI1, GNAS, GNG5, H2BC14, HERC4, HIVEP2, HOXA13,
HS6ST2, HSP90AB1, HUWE1, HYCC2, IL6ST, IPPK, IRF2BPL, ITPR1, JARID2, KANSL1, KDSR, KMT2C, KPNA4, KRTCAP2, LAMA3, LEMD3, LIN54, LMNB2, LOC128125822, M6PR, MACF1, MAML2, MAP4K3, MAPK1, MARCHF6,
MCM4, MDFIC, MEIS2, MITF, MMP15, MNT, MSMO1, MYOF, NAP1L4, NCOA6, NDUFA10, NFE2L1, NPAS2, NRIP1, NRXN3, OGA, PDE8B, PDS5A, PDZD8, PECAM1, PHIP, PIKFYVE, PLXNA1, PPP1CB, PPP1R12A,
PPP2CA, PPP6R3, PRDM10, PRKDC, PRPF8, PSMA2, PSMD13, PTGES3, PTP4A1, PTPRJ, PUM2, RAP2C, RBBP7, RBM33, RBM5, RC3H2, RCC1, RGS2, RICTOR, RLF, RNF139, RNF145, RNPS1, SEPTIN7, SERPINE2,
SERPINH1, SKI, SLC16A6, SLC20A2, SLC25A3, SLC35A5, SMURF1, SOX4, SPIN1, SPTBN1, SRPK1, SRSF1, STARD7, SUN1, SYNCRIP, SYNE1, SYPL1, TAOK1, TASOR, TET2, TEX30, THBS1, TJP1, TMEM184B, TMEM248,
TMEM33, TMEM87A, TNKS2, TOB1, TRAPPC10, TRIO, TRRAP, TSC22D1, TSPAN3, TXNRD1, UBLCP1, UBQLN1, UBQLN2, UBR3, UBR4, UBXN2B, USP15, USP2, USP34, WBP11, WDR5, WNK1, WNT5A, XPO1, YOD1,
ZBTB41, ZBTB7A, ZDHHC2, ZDHHC20, ZFX, ZNF507, ZRANB1

microRNA: hsa-let-7c-3p
